MLIP-AS1
Homo sapiens, Enrichr library lncHUB lncRNA Co-Expression

Set type: genes whose expression correlates most with the named gene across public RNA-seq samples
Resource: https://amp.pharm.mssm.edu/lnchub/

Genes (100):
SLC38A3 SERPINA10 CPB2 CYP2A13 CYP4A22 HSD17B13 SARDH HAO1 SLC17A2 IL27 ANGPTL3 PECR C2 CPN2 SLC22A7 ACOT12 MLXIPL CFHR4 ABCB11 PLG PLA2G12B TMPRSS6 TEX56P RTP3 OTC
FUOM INHBC HPX TTPA GYS2 ASGR1 A1BG SERPINA4 ABCA6 RGN SERPINC1 ACOT6 F12 F9 F7 HAAO ITIH3 SLC30A10 PKLR ACSM5 TFR2 GLYCTK CYP7A1 PFKFB1 CFHR1
NR1I3 KLKB1 TLCD4 SLC27A5 PROC PIPOX SLC22A25 KNG1 HJV ALB ADH1A APOC3 CFHR2 F2 ADH4 F11 ABCB4 DAO F13B ABCG5 ACOX2 RBP4 MAT1A AGMO SLC2A2
MST1 AGXT ANG ITIH1 AMBP SLC10A1 PXMP2 UPB1 A1CF C8A MASP2 C6 SLC13A5 SERPIND1 CLDN14 CYP8B1 PON1 C8B CA5A ABCG8 SERPINA11 TF GPLD1 APOC4 IGSF23
